# Regulation of Fatty Acid Metabolic Process (GO:0019217)

Organism: Homo sapiens
Source: Enrichr library GO Biological Process 2026
Set type: genes annotated to a Gene Ontology biological process
Resource: http://www.geneontology.org/

Genes (22):
ADIPOQ CAV1 EIF6 FABP3 INS NCOR1 NME1 PANK2 PDK4 PPARA PPARD PPARG PRKAG2 SLC22A13 UGT1A1 UGT1A10 UGT1A3 UGT1A4 UGT1A6 UGT1A7 UGT1A8 UGT1A9
